SETDB2 (SET domain bifurcated histone lysine methyltransferase 2)
Homo sapiens, ChEA3 tissue library, skin

Content: genes co-expressed with the factor in samples of this tissue

Co-expressed genes (300):
MITF, IGSF11, SGK3, STX7, ASPA, ST3GAL6, PLEKHA5, SLC24A5, STK32A, QPCT, DSTYK, HNMT, LONP2, AKAP19, ZNF106, MYO5A, DISC1, ST8SIA6, KANSL1L, PLXNC1, TRPM1, SDCBP, ASAH1, DMXL1, RRAGD,
PAG1, LYST, ZNF704, ALX1, IRF4, MLANA, ABCA5, FBXO7, GPNMB, ROPN1B, TDRD3, KCNJ13, MCOLN3, PAX3, RAB27A, BCHE, EDNRB, INPP4B, LRRK2, P2RX7, HPS4, PTPRJ, PRKD3, KAT2B, SLC2A13,
CPQ, ZFYVE16, CCDC50, TRMT9B, CLASP2, CHL1, HSPA12A, FAM149A, ZEB2, GPM6B, AHCYL2, CBX3P7, TSPAN10, NRG3, MPPED2, ANKRD28, RXRG, FMN1, ATRNL1, TPCN2, ZC3H12C, CDH19, MXI1, OSTM1, ANK2,
APH1B, CC2D2A, ZBTB37, DCT, RP11-484L7.2, GNG7, NLGN1, GAS7, RENBP, ETV5, LHFPL3, PLP1, LZTS1, ATM, FGD4, TDRD7, FARP2, WDFY1, SEPTIN4, WASHC4, HPS5, ASB11, ANKRD36, CREBRF, ABCA10,
GTF2IRD2B, DNAJC13, TRIM2, PIR, TYR, ZFYVE26, N4BP2L2, VPS8, ST3GAL5, OSBPL9, PTPRM, RP11-386B1.1, ANKRD36B, PTAR1, CENPC, MFAP3L, SGCD, EPS15, FMO5, LPAR6, BCL2, SHC4, LSAMP, WDR17, CCDC30,
ACCSL, MBP, ARSD, HIBCH, RO60, RUFY3, CARF, RP11-361A21.3, CTD-2554C21.2, GPR155, TTC21B, SNX25, PCDH7, RPA2P1, TACC1, VPS13C, PDLIM1P4, GALNTL6, UBL3, ATP8A1, DYNC1I1, ARHGAP42, H2AC20, KCTD10P1, RP11-145O15.2,
RFTN2, LHFPL5, CAPN3, MYEF2, CREBL2, CCDC171, STXBP5, ZNF124, RALGAPA1, ARRB1, CCL28, SSBP2, SERPINA10, GNB4, ZC3H6, SLC2A3P2, KLHL24, RPSAP50, ATP6V1B2, ZNF280D, HBP1, CRTAC1, CRYL1, RICTOR, BBS2,
DNAJB14, DMD, MON2, CHN2, LYPLAL1, NSG1, APLF, CTD-2146O16.1, PDE4D, CELF2, MLPH, LIPT1P1, DPY19L2, RPL39P29, FPGT-TNNI3K, HSD17B11, PLEKHH1, RP11-568K15.1, FAM174B, TFAMP2, RP11-521A24.1, NDUFB4P2, SLC16A10, TOGARAM1, MEF2C,
SLITRK2, PRKCE, DOCK7, FGFBP2, ZBTB10, TEX9, COL24A1, FER, CCSER1, KIT, ZKSCAN1, PRELID2, CYP27A1, TMEM229B, PRDM7, MKLN1, ABCA9, AKT3, CASD1, SV2B, MYO9A, PAQR8, LRMDA, SENP7, TRPM7,
GPR37, LGALS3, SNX13, REV3L, CYP4V2, CFH, RASSF3, GAS2L3, C4BPB, VPS41, MTR, SLC18B1, ALG10B, TBC1D12, KIDINS220, GCNT2, SLC45A2, HMCN1, HPSE2, AMY2B, SECISBP2L, PKD1L2, F5, RP11-712L6.8, IL16,
SSH2, GALR1, ZNF439, MTURN, COX6CP17, ACSS1, ABCA6, PRKG2, GAPDHS, GPATCH2L, HPGD, PCMTD2, ADGRB3, GNG2, CMTM5, TCERG1L, HERC1, CTXND1, ZNF529, RP11-453N18.1, COL28A1, C18orf32, RSBN1L, GTF2IRD2, SMAD2,
HELZ, C12orf76, ENOSF1, BLTP1, KIF6, HHATL, RNF144A, PMP2, TRIM4, AC097374.2, SANBR, SFMBT2, ANKAR, CD302, IGFL4, CNTN1, PDE3B, ZNF383, GMPR, MPDZ, SLF2, SYNE1, MCMDC2, MACROD2, ITPKB
